# ligand-gated monoatomic ion channel activity

Organism: Drosophila melanogaster
Source: Gene Ontology annotations
Aspect: molecular function
Evidence codes: IBA biological aspect of ancestor; IDA direct assay; IEA electronic annotation; ISM sequence model; ISS sequence or structural similarity

Enables the transmembrane transfer of an ion by a channel that opens when a specific ligand has been bound by the channel complex or one of its constituent parts.

Genes annotated directly (63):
- CG11155 (uncharacterized protein): enables, IEA; IBA
- Ekar (Eye-enriched kainate receptor): enables, IEA; IBA
- Grd (Glycine receptor): enables, IDA PMID:15148245; ISS PMID:8189252
- Ir100a (Ionotropic receptor 100a): enables, ISM PMID:19135896
- Ir10a (Ionotropic receptor 10a): enables, ISM PMID:19135896
- Ir11a (Ionotropic receptor 11a): enables, ISM PMID:19135896
- Ir20a (Ionotropic receptor 20a): enables, ISM PMID:19135896
- Ir21a (Ionotropic receptor 21a): enables, IEA; ISM PMID:19135896
- Ir25a (Ionotropic receptor 25a): enables, IEA; ISM PMID:19135896
- Ir31a (Ionotropic receptor 31a): enables, IEA; ISM PMID:19135896
- Ir40a (Ionotropic receptor 40a): enables, IEA; ISM PMID:19135896
- Ir41a (Ionotropic receptor 41a): enables, ISM PMID:19135896
- Ir47a (Ionotropic receptor 47a): enables, ISM PMID:19135896
- Ir48b (Ionotropic receptor 48b): enables, ISM PMID:19135896
- Ir48c (Ionotropic receptor 48c): enables, ISM PMID:19135896
- Ir51b (Ionotropic receptor 51b): enables, ISM PMID:19135896
- Ir52a (Ionotropic receptor 52a): enables, ISM PMID:19135896
- Ir52b (Ionotropic receptor 52b): enables, ISM PMID:19135896
- Ir52c (Ionotropic receptor 52c): enables, ISM PMID:19135896
- Ir52d (Ionotropic receptor 52d): enables, ISM PMID:19135896
- Ir54a (Ionotropic receptor 54a): enables, ISM PMID:19135896
- Ir56a (Ionotropic receptor 56a): enables, ISM PMID:19135896
- Ir56b (Ionotropic receptor 56b): enables, ISM PMID:19135896
- Ir56c (Ionotropic receptor 56c): enables, ISM PMID:19135896
- Ir56d (Ionotropic receptor 56d): enables, ISM PMID:19135896
- Ir60a (Ionotropic receptor 60a): enables, ISM PMID:19135896
- Ir60b (Ionotropic receptor 60b): enables, ISM PMID:19135896
- Ir60d (Ionotropic receptor 60d): enables, ISM PMID:19135896
- Ir60e (Ionotropic receptor 60e): enables, ISM PMID:19135896
- Ir62a (Ionotropic receptor 62a): enables, ISM PMID:19135896
- Ir64a (Ionotropic receptor 64a): enables, IEA; ISM PMID:19135896
- Ir67a (Ionotropic receptor 67a): enables, ISM PMID:19135896
- Ir67b (Ionotropic receptor 67b): enables, ISM PMID:19135896
- Ir67c (Ionotropic receptor 67c): enables, ISM PMID:19135896
- Ir68a (Ionotropic receptor 68a): enables, IEA; ISM PMID:19135896
- Ir68b (Ionotropic receptor 68b): enables, IEA; ISM PMID:19135896
- Ir75a (Ionotropic receptor 75a): enables, IEA; ISM PMID:19135896
- Ir75b (Ionotropic receptor 75b): enables, IEA; ISM PMID:19135896
- Ir75c (Ionotropic receptor 75c): enables, IEA; ISM PMID:19135896
- Ir75d (Ionotropic receptor 75d): enables, IEA; ISM PMID:19135896
- Ir76a (Ionotropic receptor 76a): enables, ISM PMID:19135896
- Ir76b (Ionotropic receptor 76b): enables, IEA; ISM PMID:19135896
- Ir7a (Ionotropic receptor 7a): enables, ISM PMID:19135896
- Ir7b (Ionotropic receptor 7b): enables, ISM PMID:19135896
- Ir7c (Ionotropic receptor 7c): enables, IEA; ISM PMID:19135896
- Ir7d (Ionotropic receptor 7d): enables, ISM PMID:19135896
- Ir7e (Ionotropic receptor 7e): enables, ISM PMID:19135896
- Ir7f (Ionotropic receptor 7f): enables, ISM PMID:19135896
- Ir7g (Ionotropic receptor 7g): enables, ISM PMID:19135896
- Ir85a (Ionotropic receptor 85a): enables, ISM PMID:19135896
- Ir87a (Ionotropic receptor 87a): enables, ISM PMID:19135896
- Ir8a (Ionotropic receptor 8a): enables, IEA; ISM PMID:19135896
- Ir93a (Ionotropic receptor 93a): enables, IEA; ISM PMID:19135896
- Ir94a (Ionotropic receptor 94a): enables, ISM PMID:19135896
- Ir94b (Ionotropic receptor 94b): enables, ISM PMID:19135896
- Ir94c (Ionotropic receptor 94c): enables, ISM PMID:19135896
- Ir94d (Ionotropic receptor 94d): enables, ISM PMID:19135896
- Ir94e (Ionotropic receptor 94e): enables, ISM PMID:19135896
- Ir94f (Ionotropic receptor 94f): enables, ISM PMID:19135896
- Ir94g (Ionotropic receptor 94g): enables, ISM PMID:19135896
- Ir94h (Ionotropic receptor 94h): enables, ISM PMID:19135896
- Nmdar1 (NMDA receptor 1): enables, IEA; IBA
- TrpA1 (Transient receptor potential cation channel A1): enables, IDA PMID:20237474

Genes annotated directly: enables, ISS (59):
- Gr59b (Gustatory receptor 59b)
- Gr85a (Gustatory receptor 85a)
- Gr28a (Gustatory receptor 28a)
- Gr92a (Gustatory receptor 92a)
- Gr77a (Gustatory receptor 77a)
- Gr39b (Gustatory receptor 39b)
- Gr58a (Gustatory receptor 58a)
- Gr39a (Gustatory receptor 39a)
- Gr68a (Gustatory receptor 68a)
- Gr36c (Gustatory receptor 36c)
- Gr10a (Gustatory receptor 10a)
- Gr59d (Gustatory receptor 59d)
- Gr89a (Gustatory receptor 89a)
- Gr22e (Gustatory receptor 22e)
- Gr22b (Gustatory receptor 22b)
- Gr98c (Gustatory receptor 98c)
- Gr33a (Gustatory receptor 33a)
- Gr36b (Gustatory receptor 36b)
- Gr97a (Gustatory receptor 97a)
- Gr22f (Gustatory receptor 22f)
- Gr58c (Gustatory receptor 58c)
- Gr64d (Gustatory receptor 64d)
- Gr58b (Gustatory receptor 58b)
- Gr64a (Gustatory receptor 64a)
- Gr22c (Gustatory receptor 22c)
- Gr8a (Gustatory receptor 8a)
- Gr93b (Gustatory receptor 93b)
- Gr98b (Gustatory receptor 98b)
- Gr2a (Gustatory receptor 2a)
- Gr66a (Gustatory receptor 66a)
- Gr64b (Gustatory receptor 64b)
- Gr93a (Gustatory receptor 93a)
- Gr47b (Gustatory receptor 47b)
- Gr98d (Gustatory receptor 98d)
- Gr32a (Gustatory receptor 32a)
- Gr22d (Gustatory receptor 22d)
- Gr21a (Gustatory receptor 21a)
- Gr10b (Gustatory receptor 10b)
- Gr93c (Gustatory receptor 93c)
- Gr9a (Gustatory receptor 9a)
- Gr59e (Gustatory receptor 59e)
- Gr23a (Gustatory receptor 23a)
- Gr47a (Gustatory receptor 47a)
- Gr36a (Gustatory receptor 36a)
- Gr59a (Gustatory receptor 59a)
- Gr61a (Gustatory receptor 61a)
- Gr64c (Gustatory receptor 64c)
- Gr93d (Gustatory receptor 93d)
- Gr22a (Gustatory receptor 22a)
- Gr64e (Gustatory receptor 64e)
- Gr59c (Gustatory receptor 59c)
- Gr57a (Gustatory receptor 57a)
- Gr64f (Gustatory receptor 64f)
- Gr5a (Gustatory receptor 5a)
- Gr94a (Gustatory receptor 94a)
- Gr63a (Gustatory receptor 63a)
- Gr98a (Gustatory receptor 98a)
- Gr59f (Gustatory receptor 59f)
- Gr28b (Gustatory receptor 28b)

Genes annotated directly: enables, IEA (12):
- clumsy (clumsy)
- GluRIA (Glutamate receptor IA)
- GluRIB (Glutamate receptor IB)
- GluRIIA (Glutamate receptor IIA)
- GluRIIB (Glutamate receptor IIB)
- GluRIIC (Glutamate receptor IIC)
- GluRIID (Glutamate receptor IID)
- GluRIIE (Glutamate receptor IIE)
- Grik (grik)
- Ir84a (Ionotropic receptor 84a)
- KaiR1D (Kainate-type ionotropic glutamate receptor subunit 1D)
- Nmdar2 (NMDA receptor 2)

Further genes annotated to more specific terms (139):
- alka (alkaliphile)
- Best1 (Bestrophin 1)
- CG10353 (uncharacterized protein)
- CG3638 (uncharacterized protein)
- CG42260 (uncharacterized protein)
- CG42638 (uncharacterized protein)
- CG6927 (uncharacterized protein)
- CG6938 (uncharacterized protein)
- CG8916 (uncharacterized protein)
- CngA (Cyclic nucleotide-gated ion channel subunit A)
- CngB (Cyclic nucleotide-gated ion channel subunit B)
- Cngl (Cyclic nucleotide-gated ion channel-like)
- GluClalpha (Glutamate-gated chloride channel subunit alpha)
- Gr43a (Gustatory receptor 43a)
- HisCl1 (Histamine-gated chloride channel subunit 1)
- Ir92a (Ionotropic receptor 92a)
- Irk1 (Inwardly rectifying potassium channel 1)
- Irk2 (Inwardly rectifying potassium channel 2)
- Irk3 (Inwardly rectifying potassium channel 3)
- Itpr (Inositol 1,4,5,-trisphosphate receptor)
- Lcch3 (Ligand-gated chloride channel homolog 3)
- Nach (nach)
- nAChRalpha1 (nicotinic Acetylcholine Receptor alpha1)
- nAChRalpha2 (nicotinic Acetylcholine Receptor alpha2)
- nAChRalpha3 (nicotinic Acetylcholine Receptor alpha3)
- nAChRalpha4 (nicotinic Acetylcholine Receptor alpha4)
- nAChRalpha5 (nicotinic Acetylcholine Receptor alpha5)
- nAChRalpha6 (nicotinic Acetylcholine Receptor alpha6)
- nAChRalpha7 (nicotinic Acetylcholine Receptor alpha7)
- nAChRbeta1 (nicotinic Acetylcholine Receptor beta1)
- nAChRbeta2 (nicotinic Acetylcholine Receptor beta2)
- nAChRbeta3 (nicotinic Acetylcholine Receptor beta3)
- NtR (NtR)
- Or10a (Odorant receptor 10a)
- Or13a (Odorant receptor 13a)
- Or19a (Odorant receptor 19a)
- Or19b (Odorant receptor 19b)
- Or1a (Odorant receptor 1a)
- Or22a (Odorant receptor 22a)
- Or22b (Odorant receptor 22b)
- Or22c (Odorant receptor 22c)
- Or23a (Odorant receptor 23a)
- Or24a (Odorant receptor 24a)
- Or2a (Odorant receptor 2a)
- Or30a (Odorant receptor 30a)
- Or33a (Odorant receptor 33a)
- Or33b (Odorant receptor 33b)
- Or33c (Odorant receptor 33c)
- Or35a (Odorant receptor 35a)
- Or42a (Odorant receptor 42a)
- Or42b (Odorant receptor 42b)
- Or43a (Odorant receptor 43a)
- Or43b (Odorant receptor 43b)
- Or45a (Odorant receptor 45a)
- Or45b (Odorant receptor 45b)
- Or47a (Odorant receptor 47a)
- Or47b (Odorant receptor 47b)
- Or49a (Odorant receptor 49a)
- Or49b (Odorant receptor 49b)
- Or56a (Odorant receptor 56a)
- Or59a (Odorant receptor 59a)
- Or59b (Odorant receptor 59b)
- Or63a (Odorant receptor 63a)
- Or65a (Odorant receptor 65a)
- Or65b (Odorant receptor 65b)
- Or65c (Odorant receptor 65c)
- Or67a (Odorant receptor 67a)
- Or67b (Odorant receptor 67b)
- Or67c (Odorant receptor 67c)
- Or67d (Odorant receptor 67d)
- Or69a (Odorant receptor 69a)
- Or71a (Odorant receptor 71a)
- Or74a (Odorant receptor 74a)
- Or7a (Odorant receptor 7a)
- Or82a (Odorant receptor 82a)
- Or83a (Odorant receptor 83a)
- Or83c (Odorant receptor 83c)
- Or85a (Odorant receptor 85a)
- Or85b (Odorant receptor 85b)
- Or85c (Odorant receptor 85c)
- Or85d (Odorant receptor 85d)
- Or85e (Odorant receptor 85e)
- Or85f (Odorant receptor 85f)
- Or88a (Odorant receptor 88a)
- Or92a (Odorant receptor 92a)
- Or94a (Odorant receptor 94a)
- Or94b (Odorant receptor 94b)
- Or98a (Odorant receptor 98a)
- Or98b (Odorant receptor 98b)
- Or9a (Odorant receptor 9a)
- Orco (Odorant receptor co-receptor)
- ort (ora transientless)
- pain (painless)
- pHCl-1 (pH-sensitive chloride channel 1)
- pHCl-2 (pH-sensitive chloride channel 2)
- ppk (pickpocket)
- ppk10 (pickpocket 10)
- ppk11 (pickpocket 11)
- ppk12 (pickpocket 12)
- ppk13 (pickpocket 13)
- ppk14 (pickpocket 14)
- ppk15 (pickpocket 15)
- ppk16 (pickpocket 16)
- ppk17 (pickpocket 17)
- ppk18 (pickpocket 18)
- ppk19 (pickpocket 19)
- ppk20 (pickpocket 20)
- ppk21 (pickpocket 21)
- ppk22 (pickpocket 22)
- ppk23 (pickpocket 23)
- ppk24 (pickpocket 24)
- ppk25 (pickpocket 25)
- ppk26 (pickpocket 26)
- ppk27 (pickpocket 27)
- ppk28 (pickpocket 28)
- ppk29 (pickpocket 29)
- ppk3 (pickpocket 3)
- ppk30 (pickpocket 30)
- ppk31 (pickpocket 31)
- ppk5 (pickpocket 5)
- ppk6 (pickpocket 6)
- ppk7 (pickpocket 7)
- ppk8 (pickpocket 8)
- ppk9 (pickpocket 9)
- Rdl (Resistant to dieldrin)
- Recs1 (Recs1)
- rpk (ripped pocket)
- RyR (Ryanodine receptor)
- SecCl (Secretory chloride channel)
- sei (seizure)
- SK (small conductance calcium-activated potassium channel)
- slo (slowpoke)
- SLO2 (slowpoke 2)
- subdued (subdued)
- Tmem63 (Transmembrane protein 63)
- Trpm (Transient receptor potential cation channel, subfamily M)
- Trpml (Transient receptor potential cation channel, mucolipin)
- tty (tweety)
- wwk (white walker)

Identifier: GO:0015276
Parent terms: is a monoatomic ion channel activity; is a ligand-gated channel activity
Child terms with annotated genes: intracellularly ligand-gated monoatomic ion channel activity (11); extracellular ligand-gated monoatomic ion channel activity (47); cyclic nucleotide-activated monoatomic ion channel activity (4); ligand-gated monoatomic cation channel activity (83); ligand-gated monoatomic anion channel activity (19); pH-gated monoatomic ion channel activity (9); ionotropic olfactory receptor activity (59); ionotropic taste receptor activity (15)
